Organism: Homo sapiens
Source: Harmonizome dataset Reactome Pathways 2024
Set type: pathway
Association: protein-pathway associations from curated pathways
Measurement: association by literature curation

Genes (56):
ADRM1, AKT1, AKT2, AKT3, CSNK2A1, CSNK2A2, CSNK2B, FRK, MKRN1, NEDD4, OTUD3, PREX2, PSMA1, PSMA2, PSMA3, PSMA4, PSMA5, PSMA6, PSMA7, PSMB1, PSMB2, PSMB3, PSMB4, PSMB5, PSMB6,
PSMB7, PSMC1, PSMC2, PSMC3, PSMC4, PSMC5, PSMC6, PSMD1, PSMD11, PSMD12, PSMD13, PSMD14, PSMD2, PSMD3, PSMD6, PSMD7, PSMD8, PTEN, RNF146, RPS27A, SEM1, STUB1, TNKS, TNKS2, TRIM27,
UBA52, UBB, UBC, USP13, WWP2, XIAP

Gene set: Regulation of PTEN stability and activity
Link: https://reactome.org/PathwayBrowser/#/R-HSA-8948751
